Organism: Homo sapiens
Source: Enrichr library Rare Diseases GeneRIF ARCHS4 Predictions
Set type: genes associated with a disease
Resource: https://www.ncbi.nlm.nih.gov/gene/about-generif

Genes (200):
ACTN1, ADAM9, ADAMTS1, ADGRA2, ADGRF4, AHNAK2, ALS2CL, AMOTL1, ANXA8L1, APP, ARHGAP23, ARHGEF17, ATP2A2, ATP2B4, BCAR1, BCL9L, BDKRB2, BMP1, CALD1, CALML3, CAVIN1, CD109, CD151, CD248, CDC42BPB,
CDH3, CEP170B, CERS3, CHPF, CHRM2, CITED2, CKAP4, CLCA2, CLDN1, CLMP, CNOT12, COL12A1, COL16A1, COL17A1, COL1A1, COL6A1, COL6A2, COL6A3, COL7A1, CPA4, CRIM1, CTNND1, DAB2IP, DCBLD1, DDR2,
DENND2B, DKK3, DSC2, DSC3, DSG3, DSP, EFEMP2, EHD2, EMILIN1, EPAS1, EVC, EVPL, EXT1, F3, FAT2, FBLIM1, FERMT1, FGFBP1, FKBP10, FKBP9, FLNB, FN1, FRMD6, FZD6, GAS6,
GJB2, GJB3, GJB5, GPC1, GPR87, HDLBP, HEG1, HR, HTRA1, IFFO2, IGFL3, IL1R1, IRF6, IRS1, ITGA2, ITGA3, ITGB1, ITGB5, ITGB6, JUP, KANK2, KCTD11, KIF13A, KIF1C, KIRREL1,
KLF5, KLK5, KRT14, KRT17, KRT5, KRT6A, KRT6B, KRT75, LAD1, LAMA3, LAMA5, LAMB1, LAMB2, LAMB3, LAMC1, LAMC2, LIMA1, LMO7, LPAR1, LRP1, LTBP2, LTBP3, MAP3K6, MAP4, MEGF6,
MICALL1, MMP10, MMP14, MPRIP, MRC2, MRGPRF, MXRA5, MXRA8, MYL9, MYLK, MYO1B, MYO1C, MYOF, NCOR2, NDST1, NECTIN1, NFE2L1, NIBAN2, NRG1, OSMR, PALLD, PAMR1, PARVA, PCDHGB5, PDGFRB,
PERP, PKP1, PKP3, PLXNA1, PLXNB2, PNLIPRP3, PTGFRN, PTHLH, PTK7, PTPN14, PTPRK, PXDN, RAB11FIP5, RARG, RRBP1, SACK1H, SASH1, SDC1, SEC61A1, SEMA3F, SERINC2, SERPINB5, SFN, SH3BP4, SH3PXD2A,
SHC1, SLC12A4, SLC20A2, SLC9A1, SMTN, SNAI2, SNX33, SSTR1, TANC1, TEAD1, THBS1, THSD4, TIMP2, TINAGL1, TMBIM1, TMTC1, TNFRSF11B, TNS4, TPM4, TRIM29, USP53, VASN, VEGFC, YAP1, ZDHHC5

Gene set: Renal dysplasia limb defects
